# 17483316-Table1

Organism: Homo sapiens
Source: Harmonizome dataset GeneSigDB Published Gene Signatures
Set type: PubMedID
Association: gene-PubMedID associations by PubMedID of publication reporting gene signature
Measurement: association by data aggregation

Genes (34):
ABCC3 AKR1B10 AKR7A3 CCN2 CCNB1 CCNG1 CDCA3 CDK1 CES1 CKS2 EPHX1 GNMT GSTM1 GSTM2 GSTM4 HSPA5 IGF1 MDM2 MGMT MGST1 NAB2 NQO1 OXR1 PHLDA3 PLK2
PRODH SFRP2 SULT1C2 TGM2 TNFAIP8 TSC1 UGT2B28 UGT2B7 USP2

Study: PMID:17483316
Link: http://genesigdb.org/genesigdb/signaturedetail.jsp?signatureId=17483316-Table1
